Organism: Homo sapiens
Source: miEAA, miRTarBase mature

microRNAs (2):
hsa-miR-375-3p hsa-miR-671-5p

microRNA set: MOSPD3
